linear skin defects with multiple congenital anomalies 3
Rattus norvegicus, Alliance of Genome Resources disease annotations

A linear skin defects with multiple congenital anomalies characterized by linear skin defects, cardiomyopathy, and various other congenital anomalies that has material basis in heterozygous mutation in the NDUFB11 gene on chromosome Xp11.3.

Identifier: DOID:0111876
Synonyms: linear skin defects with cardiomyopathy and other congenital anomalies; LSDMCA3
Parent terms: is a cardiomyopathy; is a X-linked dominant disease; is a MLS syndrome
Evidence codes: IEA electronic annotation

Associated genes (2):
- Ndufb11b (NADH:ubiquinone oxidoreductase subunit B11B): implicated via orthology, IEA based on NDUFB11 (Hsa)
- Ndufb11 (NADH:ubiquinone oxidoreductase subunit B11): implicated via orthology, IEA based on NDUFB11 (Hsa)
